domatinostat
Homo sapiens, Probes & Drugs

Targets (7):
- HDAC1 (histone deacetylase 1): inhibitor; biochemical pActivity 5.92
- HDAC11 (histone deacetylase 11): biochemical pActivity 5.01
- KDM1A (lysine demethylase 1A): biochemical pActivity 6.22
- HDAC10 (histone deacetylase 10): biochemical pActivity 4.68
- HDAC2 (histone deacetylase 2): biochemical pActivity 5.95
- HDAC3 (histone deacetylase 3): biochemical pActivity 6.24; cellular pActivity 6.22
- HDAC9 (histone deacetylase 9): biochemical pActivity 4.3
